Organism: Homo sapiens
Source: Harmonizome dataset TargetScan Predicted Conserved microRNA Targets
Set type: microRNA
Association: target gene-microRNA associations predicted using conserved miRNA seed sequences
Measurement: association by computational motif search

Genes (416):
RAB5A, IGSF3, LY75, MTMR10, RAI2, SLAIN1, FNBP4, MPHOSPH9, DSEL, NPNT, PAN3, ST18, MAPK6, SNX2, PSAP, SLMAP, FAM135A, GAREM1, FMR1, ZHX1, AKAP11, ZNF3, ZNF800, PLPBP, UBXN2B,
QSER1, FERMT2, SATB1, RBM17, NIPA2, FOSL1, FNDC4, FBLN7, TMOD1, WNK1, WNT2B, VPS13D, IRF1, SLC2A4RG, ACSL1, TSHZ1, UBE2D2, CYP2U1, SLC8A1, GJA1, SBF2, TMEM250, SYAP1, HIVEP2, SPEN,
DDX6, SDR42E1, FNBP1, CLIP1, LGALSL, ULK2, AMOT, CPEB1, CRACD, NPAT, EDA, QRSL1, SRSF11, PCNX1, RRAGD, ZNF24, MBD2, SEPTIN6, FBXO9, SPART, KMT2C, SLC71A1, IGF1, SPHK2, CHST11,
SNAP25, TRAM1, LCORL, RND2, ENPP6, MET, ARFGEF1, GJA3, PLLP, FRZB, SH3D19, RFX7, RTCA, TMCC1, BPTF, DENND1A, AHRR, RNF38, LRP12, GPBP1, MB21D2, CCNY, PIP4P2, SEL1L3, ZXDB,
TSC1, DOCK3, TOB2, AFF3, NR3C2, POU6F1, NEXMIF, UNC13A, SYBU, ADCY1, FAM13B, TSLIG3A, TES, ADAM12, ACBD5, SLC44A1, SLC10A3, UBE3B, SECISBP2L, KCNE5, PTEN, NPTX1, CXCL12, CEP170, APPL1,
PMEPA1, SLC6A6, MYO10, BRWD1, RNF180, HES1, CNOT2, VPS37A, CBFB, HAPLN1, EBF3, CALM2, ACBD3, MYLIP, CALB1, SPOCK1, USP8, MMGT1, PTPRG, LCOR, SKIDA1, LRP1B, MIGA1, MYB, EPC2,
SH3BGRL2, SERINC3, ZCCHC24, PURG, EPN2, HOOK3, RTKN, FAM222A, USP13, MYBL1, ENPP5, CLCN5, NDRG2, STIM2, PRKAB1, LDLRAD4, TACC2, FAXC, BAHD1, MDM4, VAV2, MIER1, LONRF1, JARID2, ATXN1,
HOXA1, CCND3, ZNF609, MAPRE1, KCNA4, PEX5L, MAT2B, FAM78A, BTG1, STK33, DLC1, BAZ1A, RUNX3, PNRC1, SETD7, SLC39A10, RAB12, MARK3, PPARG, FAM13A, RO60, SPATA2, ST8SIA5, TRERF1, ARID5B,
RUNDC1, ADCYAP1, OTUD3, KCNH8, MTMR9, ARHGEF4, STX7, NCOA3, CHST1, PCGF5, KIAA0319L, ARHGAP12, FAM107B, KLHL3, AGPAT3, OTX2, PDE7B, ABRAXAS2, PPFIA2, SMARCD2, USP47, NALF2, FBXO28, PRDX6, ARHGEF26,
DYNLL2, ZCCHC14, KCNAB1, BHLHE40, HS3ST5, CSMD1, KATNBL1, PAX6, PDE8A, MID1IP1, ERP44, RALGPS2, ESR1, IQGAP2, TSPAN3, LARP4B, CCDC126, SLC12A5, PRUNE2, BCLAF3, AGO4, TRPC3, PHF14, PPP2R2A, IMPDH1,
G3BP2, ACVR1, RNF103-CHMP3, CHMP3, STIMATE, SAR1B, SCN3A, ZEB1, JADE1, TMEM170B, KBTBD8, PHAF1, NUDT10, TTYH3, PLEKHF2, VGLL4, TBL1XR1, SPOPL, BBX, SLC25A32, RBSN, AKIRIN2, ITPKB, THSD7A, LRP8,
PPP2R3A, ZNF275, RAB1A, SPRED1, MAP1B, IL2RA, EIF2AK3, SOCS5, MAP4K4, LYRM2, GRIK2, AR, ARMC8, KLF3, IKZF4, VCF1, CPEB2, TBPL1, ROCK2, HECTD1, EYA4, EXOC5, CD2AP, PIK3C2A, TTYH1,
NFYA, GABRB2, TSPAN2, NHSL1, ARL4A, NAV2, RAP1A, CHMP4C, DGKE, PKN2, DLG2, VCPIP1, MED15, RASSF3, AK1, DIP2C, TNRC6B, CCDC71L, POU4F1, DLL1, TGFBR1, ENAH, ZDHHC2, CC2D1B, GRIN3A,
PRX, GJC1, PPP3CA, LMLN, TAOK1, ANKRD52, MAF, ZFAND5, GXYLT1, FUT9, CUL3, EPHA7, TGFB2, KSR1, PICALM, SIX4, RASAL1, HCFC2, RARB, MSC, MLLT6, TRIB1, CPEB3, RIMKLA, NFIA,
ZBTB7B, ZMAT3, SHANK2, ZNRF3, WNT7B, USP46, PTBP2, MTMR12, ZNF518A, BACH2, SIPA1L2, SBNO1, KLHL15, MOB3B, SRSF2, RAG1, SNPH, ZC3H12C, CPEB4, ZBTB4, SLC9A2, CNOT6L, UHMK1, S1PR2, MYT1L,
WDFY3, RAB10, CDK19, WNT5A, ITGB8, ZC3H12B, TOM1L2, UBL3, PDE4D, PIANP, SHE, ZFP91, SIRPA, RNF41, WIPF2, LIN28A, FAT3, CREB5, TANC2, DELE1, MAPK1, KLHL28, RXRA, PRKCE, LPP,
ATP2B2, VANGL2, BCAT1, TENM1, CDC73, VAPA, TSHZ2, PTGR3, NACC2, CNR1, ACVR1C, PPARGC1B, KDM7A, PPARGC1A, XPO4, FMNL3

Gene list: hsa-miR-4671-3p
Link: http://www.targetscan.org/cgi-bin/targetscan/vert_70/targetscan.cgi?mirg=hsa-miR-4671-3p
